Organism: Homo sapiens
Source: Harmonizome dataset GO Biological Process Annotations 2025
Set type: biological process
Association: gene-biological process associations from curated gene annotations
Measurement: association by literature curation

Genes (8):
ACADVL APPL2 AKT1 MFSD2A ACADL PLIN5 SOX9 SIRT4

Gene list: negative regulation of fatty acid oxidation
Any process that stops, prevents, or reduces the frequency, rate or extent of fatty acid oxidation. (Gene Ontology, GO_0046322)
Link: http://amigo.geneontology.org/amigo/term/GO:0046322
